decreased gamma-delta intraepithelial T cell number
Mus musculus, Mouse Genome Informatics, Mammalian Phenotype annotations of single-gene genotypes

reduced number of a gamma-delta T cell present in columnar epithelia such as in the gastrointestinal tract; intraepithelial T cells often have distinct developmental pathways and activation requirements

Identifier: MP:0008351
Synonyms: decreased gamma-delta intraepithelial T lymphocyte number; decreased gamma-delta intraepithelial T-cell number; decreased gamma-delta intraepithelial T-lymphocyte number; reduced gamma-delta intraepithelial T lymphocyte number; reduced gamma-delta intraepithelial T-cell number; reduced gamma-delta intraepithelial T-lymphocyte number
Parent terms: is a abnormal gamma-delta intraepithelial T cell morphology; is a decreased mature gamma-delta T cell number; is a abnormal intraepithelial T cell number
Child terms with annotated genes: absent gamma-delta intraepithelial T cell (2); decreased CD4-positive, gamma-delta intraepithelial T cell number (1); decreased CD8-positive, gamma-delta intraepithelial T cell number (4)

Genes whose perturbation gives this phenotype (9):
- Abcb1a (ATP-binding cassette, sub-family B member 1A): Abcb1a<tm1Bor>/Abcb1a<tm1Bor> PMID:10906391
- Btnl1 (butyrophilin-like 1): Btnl1<em1Ahay>/Btnl1<em1Ahay> PMID:27641500; Btnl1<tm1(KOMP)Mbp>/Btnl1<tm1(KOMP)Mbp> PMID:27641500
- Ccl25 (C-C motif chemokine ligand 25): Ccl25<tm1.1Mal>/Ccl25<tm1.1Mal> PMID:17548595
- Ccr10 (C-C motif chemokine receptor 10): Ccr10<tm1.1Nax>/Ccr10<tm1.1Nax> PMID:20937851
- Ccr9 (C-C motif chemokine receptor 9): Ccr9<tm1.1Mal>/Ccr9<tm1.1Mal> PMID:17548595
- Ikzf1 (IKAROS family zinc finger 1): Ikzf1<tm1Kge>/Ikzf1<tm1Kge> PMID:7923373; Ikzf1<tm2Kge>/Ikzf1<tm2Kge> PMID:8986714
- Lck (lck proto-oncogene, Src family tyrosine kinase): Lck<tm1Mak>/Lck<tm1Mak> PMID:8934570; Lck<tm1Mak>/Lck<tm1Mak> PMID:9725213
- Ptprc (protein tyrosine phosphatase receptor type C): Ptprc<tm1Mak>/Ptprc<tm1Mak> PMID:9725213
- Tcrd-V1 (T cell receptor delta, variable 1): Tcrd-V1<tm1Kjk>/Tcrd-V1<tm1Kjk> PMID:11034374; Tcrd-V1<tm1Kjk>/Tcrd-V1<tm1Kjk> PMID:17981152

Further genes annotated to more specific terms (6):
Cd247 Gpr18 Btnl6 Il15ra Il2rg Il15
